embryonic structure
Homo sapiens, Harmonizome dataset TISSUES Curated Tissue Protein Expression Evidence Scores

An anatomical structure that exists only before the organism is fully formed. In mammals, for example, a structure that exists only prior to the birth of the organism. This structure may be normal or abnormal. (BRENDA Tissue and Enzyme Source Ontology, BTO_0000174)

Set type: tissue
Association: protein-tissue associations by integrating evidence from manual literature curation
Measurement: association by literature curation

Genes (2168):
DSTYK, KAT14, AMOTL2, CHCHD7, GMNN, ARB2A, CYB5R2, MIER3, MIPOL1, MGMT, LARP4, COX7A2L, CACHD1, DENND2D, CAPZA1, ARGLU1, ADNP, EIF1AX, BMAL2, DCP1A, CANX, ENOPH1, ATG4C, HNRNPA0, DDX52,
CTBP1, MAEA, MEAF6, GINS4, ATM, AJUBA, HACL2, IDO1, HOXB3, DDX17, H2BC13, MEFV, AMFR, ARID5B, FPGS, RIPOR2, GAGE2D, DOCK7, ANXA2, CUTA, HSPA8, CSH1, DNASE1, LY86, LCP1,
HNRNPA2B1, HERPUD1, KRT7, CENPN, GJB7, MCTP2, BAALC, ERBB3, CEP85, GNG5, CELF4, LAMP2, FBXW7, INSL4, AFAP1L2, ILK, RIPOR1, ALG3, COG3, FBXO25, DNAJB11, ATE1, CCL2, EVA1A, FKBP5,
LGTN, LTBP4, CYB5R3, CGGBP1, CABIN1, ABHD17AP1, DAG1, FGF9, MIB1, ABI1, INTS3, CDIPT, ECHDC3, BTN2A1, LIMK1, GATB, EEF1B2, CLDND1, BUB1, LGALS14, ILF3, CHURC1, KIF2C, GORASP1, CYP3A7,
IQGAP3, HYOU1, CCDC167, UTP25, ABHD17A, MFSD8, GPX1, ITSN1, CAST, ADRB1, CAB39L, DNAJC4, FYCO1, LRIF1, HERC2, DBNDD2, EPC1, CCZ1, BIRC2, IGFBP5, HACL1, FBXO31, FUT8, GSTM1, CCSAP,
CWC22, KLHDC2, ALPP, GPR137, CMAS, H4C16, GJA4, DDX6, LRRC41, FCGR3A, CBX8, GK, BCAT2, GSDMB, ABCB7, LARP4B, GANC, CEP57, GPC3, ALDH4A1, LSM14A, DHDDS, ALG5, L3MBTL2, MFSD2A,
ELK3, DNM2, DEAF1, GJA5, HACD3, BTK, KIF11, GJA9, BRD9, AP4S1, IL6ST, HAUS8, LBH, COL4A5, FUCA2, GSTZ1, KLF11, CTSB, ARHGAP27, FAM20A, CLIC5, MAEL, B4GALT1, FOCAD, LACTB,
IFT43, FBLN5, CTNNB1, EMSY, COBL, ODR4, ITGBL1, CYB5D1, TMEM268, EPYC, CERCAM, KCTD14, FMC1, ADAM15, FASTKD3, BRF2, CTPS2, ASIC3, DHX58, ASNSD1, CSTF2T, MAP3K3, IGFBP1, KBTBD8, ADNP2,
COG4, KDM4D, EPCAM, CGB7, LAMTOR5, FOXP1, GNMT, DAPP1, ENOX1, GPHRA, KRT18, KIF20B, METTL18, HSPA1A, IER3, HP1BP3, ABI3BP, CLCN7, ABTB2, LOXL1, COG8, CLEC3B, KCTD3, HYPK, FRS3,
LILRB4, BCKDHB, MEIS1, GLIPR2, ACTR1B, CSTF3, ITGA2B, ETFDH, GH2, DAB2, HRH1, FGD6, ACBD3, CEP135, HM13, CDKN1B, AUP1, CSRP1, HERC6, FGF3, GPR20, DCPS, GTF2IRD2, ADD2, COPZ1,
CEP170, ANO6, FCHO2, LIN28A, FGF5, ACTR6, DYNLRB1, GUCA2B, MLLT10, MGAT2, DST, LMAN1, DEPP1, BRCA2, H4C6, APOL3, CNIH4, FOXK2, FBLL1, MARCHF7, DZANK1, LPCAT4, CSNK1G3, HTR7, DHX32,
MAP3K4, ATP2B4, HUWE1, ARHGEF12, ZNG1C, IPO13, DNAJB1, GSTK1, DENND4C, FOLR1, HSD11B2, CYP19A1, GPAA1, AP1AR, CTBP2, CD2BP2, ADSL, LAMC2, DNAJA1, DEPDC1, GALNT7, LAMP1, HNRNPUL1, DOP1B, MECOM,
MAP1A, ARRDC3, MAP2, GOSR1, ABR, DYSF, COBLL1, CHID1, COPS6, AHNAK2, CALR, CHTF18, MAP2K5, KARS1, ADRM1, ARHGEF39, INA, HYCC1, GBP1, DCAF10, ASCC1, FUT7, ACTR3B, JAG1, MAPK6,
DNAJB6, DCK, IQGAP1, LRRC59, ARPC1A, CDCA8, EXTL3, CYBRD1, CNPY3, LSM2, CDH1, BUB1B, CD34, GPBAR1, CLN5, CDK5RAP1, DERL3, HTRA1, FGGY, MASTL, HOOK1, FGF8, KLHL5, CCDC80, GNA12,
HOXB9, ARIH2, EFTUD2, DPM1, ITGB3, DACT2, AFF4, MAL, MAOA, CHRDL1, KCNE5, DEFB4A, GNL1, CDCA3, HS6ST2, JPT1, BCL11A, KIAA0586, LIMA1, AHSA1, CGA, EDA2R, DET1, KDELR2, CCDC59,
BMPER, ARL6IP1, KDR, MIGA2, BEX4, CLOCK, MKLN1, GDF5, LIMD2, ARHGAP17, DNAJC10, ECE1, EZR, C1QBP, ERI2, IL1RAP, ADAM10, KIAA1549L, ATP5MG, APOBEC3H, CXCL14, COL4A2, CEP63, MIGA1, CALCA,
MAN1A2, AK3, BCL2L11, MARCHF2, ARAF, ACTB, MECP2, DCTN2, DEDD, DIMT1, GHR, HMG20B, LPCAT2, BRCC3, BOC, CLTC, AK2, LARP1, CYP4B1, ARL2, FXYD6, BUB3, LYPD3, LNPEP, ENSA,
BBS2, LRRC1, METTL5, MED17, MAP4K4, COQ6, DDB1, GYG1, KMT2E, DENND2A, AHCYL1, CGB5, EIF3B, KANSL2, EIF4G1, FRA10AC1, B3GAT3, MECR, CTDSP1, ANK3, CALCR, CENPC, CCDC184, MAD2L2, IGHMBP2,
CALML4, ADAMTSL4, ABCA12, EIF3C, METAP2, CYP11A1, GUCA2A, EXOC7, FBN1, CES4A, IGF1R, GMPS, CETN2, CGNL1, LYPLA2, ACP1, C19orf47, JTB, METAP1, IL22RA2, FIP1L1, ACTN4, ITGB1, ADAR, CREBBP,
ATG101, GBP4, FBXO33, FOXB1, CISH, ALB, KDM4A, BLTP2, GOLGA2, ABL2, MAFK, ANKRD46, GDAP2, ATG16L2, BCO2, EIF3G, EIF4E2, LRBA, MAVS, KDM2A, GUK1, CD300LF, C2orf15, GNAQ, IL2,
AKAP19, CLPTM1L, HELB, ADI1, ADAM9, JHY, IRX4, ARHGAP12, FIBP, HS2ST1, H4C12, GLB1, HPGDS, ICAM4, EBF2, CKLF, DDOST, CGB3, HSD17B12, DDTL, KCNJ11, FGF22, COL16A1, DRC9, HHLA1,
GPD1, ADGRA2, CD164, CASS4, COPG1, AUNIP, ITCH, ACER3, CHD7, CIB1, DKK1, DCD, CSF1, ARRDC4, CD300A, FUCA1, CIAPIN1, GPD1L, CTNND1, COL4A1, G2E3, EDN3, HSPB1, CREBZF, MCL1,
ABCB6, FAR2, CLDN6, CD69, ERMARD, LRRC8D, DNM1P46, DNAJC1, HOXB4, KLF6, FKBP2, GATA3, DDC, CREB3L1, KANK2, UQCC4, FAXDC2, HAP1, EDN1, BRCA1, ENTPD1, CCND2, CARD8, HK1, MESD,
ARFRP1, CASK, AFF2, CUX1, ITSN2, HGSNAT, DUSP9, EGFL6, IWS1, FSTL1, H4C13, CCNL2, CORO1B, FREM1, MAFF, ARMCX4, LRRFIP2, COX16, CRAT, HIC2, KIR2DL3, JMJD6, CD19, CHAMP1, DLX3,
CRABP2, CPNE8, FEM1A, HAAO, CWF19L1, RADX, CREB3L2, BAIAP2, CRH, LMNB1, ILF2, IL36RN, LPAR6, FASTKD2, CHST2, LEP, ARMC1, INSIG1, CNN1, ADPRM, ATF4, IFFO1, FERMT2, ARHGEF5, DRAM1,
CMTR2, ACD, GDI2, DDX20, CDC5L, DMTF1, ACVR1, HBA2, COLEC10, CTSS, CSTB, ABHD10, GPR183, FHL2, MINDY1, LUC7L, GSTA3, EGFR, LYPLA1, CNTNAP3B, KCNMA1, DAGLB, DDX41, ERG28, ENTPD6,
MIA2, BZW2, HNRNPD, FZD10, MICAL1, AKAP17A, ANXA8L1, CERS4, EMC6, KHSRP, MED14, FYTTD1, ACOT7, CAAP1, PRXL2B, GJB1, LRFN1, ATRX, CLEC2D, CBR3, MIR3187, DDT, EMP1, MED11, IL36B,
ACTG1, BMF, INPP5A, MKNK1, HOXA7, EIF3E, ARHGEF15, CSNK1D, ELL, HSD17B1, LGR5, DPH5, DPF3, FOXN2, H4C8, KIF26B, ARF3, FAM120B, CCSER2, ITM2A, ATG9B, CSNK1A1, ABRAXAS1, DMAP1, KANK4,
CNOT7, DEPDC5, CHD4, CAPN2, CCP110, H1-0, FAM156A, GUSB, KAT7, DHRS4, COPS4, ABHD14B, ITPA, SINHCAF, ARF1, CHTOP, GIMAP5, POGLUT3, HMGXB3, ADCYAP1R1, HAVCR2, JKAMP, ENO1, EYA2, ENDOD1,
EHMT1, CNIH1, COQ8B, BCL2A1, DTNBP1, EMC1, BRD4, CAND1, LAMTOR2, ELSPBP1, ATP13A2, COL1A2, CYTH3, FANCI, CEBPB, HNRNPH3, BYSL, FAP, AIF1, CATSPERB, GCNT1, BNIP3L, ASXL2, FCGR2B, LDLR,
ATP6V0E2, GOLGA5, ATP6V1D, GTF3C4, DEGS1, EIF4A3, CTU2, ATP5PD, ERCC6L2, AK6, GALNT18, EIF2S2, ABCF1, ARL17B, EFCC1, MDC1, FMO5, EFCAB14, GIMAP4, CSF3R, EMC4, EHMT2, DUS4L, EPM2AIP1, GLIS1,
DIP2A, DNAJB4, GPR87, AKAP12, GPR82, APOM, FRMD6, CTTNBP2, EHD4, CCDC47, MBIP, ASB1, ANAPC15, CHRAC1, ASAP2, ALCAM, LIPG, C5AR2, ANGPT2, MBTPS1, KLHL31, KIF15, FANCA, AURKC, EGFLAM,
ISL2, EDEM3, KCTD21, GPX3, BET1, DHX29, ANP32D, CC2D1B, CTSC, UTP4, IGFBP4, CAPN6, DNAJC13, CHSY3, EIF3CL, CMBL, MKRN2, CCNJL, GDF15, CYP7A1, CSNK1E, ANKRD33, ATAD3B, GNGT1, CXCR2,
GABARAPL1, AP3D1, ACVRL1, C1GALT1C1, COL14A1, IFRD2, EIF6, G3BP2, BLOC1S2, TLE5, ATP5IF1, CHMP1A, DNAJC7, AKAP8L, CYB5B, DFFA, GGT5, MTRES1, JUNB, ANAPC1, EDNRB, ESRRG, CTCF, EPG5, FDX1,
MADCAM1, HEATR1, GPHRB, FLT1, GRAMD1C, CPOX, MCM8, CYFIP1, CCNDBP1, LIPA, ACAP2, AHSG, ATP11C, H4C14, ACTN1, BIRC3, GSK3B, GP1BA, HSH2D, GABARAPL2, DNAH1, FMR1, ITIH4, H4C1, GLMP,
ESAM, MAPK11, AP5S1, MAGOH, L3MBTL3, DAZAP1, ARHGAP26, CACNA1A, DAAM1, LDHA, CEBPG, GCM1, EBP, LINC00596, GRIK3, CSHL1, DYNC1H1, ILKAP, LSG1, BCL7B, DPP8, GMFG, KRTAP26-1, ATP6V1G1, HTR2C,
CYP4F3, DNALI1, MID1IP1, H4C15, AAGAB, ALG10, CDON, APOL5, CEP128, HIKESHI, GTF2A1L, ING4, DNAJC8, ARHGEF3, AHCY, CAT, C11orf68, VIRMA, CCNC, ECI1, LOXL2, CTBS, MFF, G3BP1, ACP2,
KIT, IGHG2, ITGAE, KAT5, FADS2, CNKSR1, MBP, LGALS1, HYAL2, BOD1L1, E2F6, ALG13, CSF2RA, CCNH, ADAMTS18, CGN, GNB2, ARMC6, HECTD4, ACP3, MCOLN3, AKR1B1, CNN3, CPQ, FLAD1,
HPS5, ARHGAP25, ARL17A, DLX6, FNDC5, HDAC6, DISP1, EIF4EBP1, FAM234A, CLK3, BTG2, EHBP1, B3GNT1, CD300LG, KCNJ8, FGFR2, DLX2, ARL8A, LAMC3, LTAP1, CST3, AATF, CRTC1, AHDC1, DHX15,
ACSF3, APCDD1, FOXO3, CFLAR, AADACL2, ATP5F1B, CLEC1A, LUM, AGTPBP1, EMD, CCDC136, CDC42, DENND1A, BTN3A2, MICALL1, LRRC40, ANAPC4, CDC23, ELMO2, AGO1, MED13L, ARL5A, IFT88, GRHL2, MYORG,
KDF1, CRK, CYRIA, EPHX2, AEBP2, EXT1, KRTAP1-5, ME2, ATOH8, ANTXR1, INPP5E, ABHD17C, ACOT2, DCAF11, KLRD1, IRF6, ERGIC3, CPSF7, GALNS, HSPBP1, GTF3C3, DDX21, FETUB, ATP6V0A1, DDX18,
DMD, IL1R1, HTRA4, FBLIM1, KMT2B, DSC2, LUC7L3, BCKDK, ARMC10, CCNB3, IQSEC1, MLF2, CNN2, BAG3, LAMA2, ANGPTL1, AASDH, ETFB, CPM, GLS, HMGCS1, HOXB7, GNLY, CHD1L, LRRC8E,
GFI1B, GOLGA7, GALNT10, AMPD2, CCND3, CPLANE1, CLDN14, FJX1, CPVL, IFI30, CORO2A, EFL1, CREB5, BRMS1, FN3KRP, CIRBP, FSTL3, DPH7, MCM2, MAD1L1, MLH1, ATG16L1, ACER2, DLX5, BAZ2A,
HSPA4L, EEF1G, CPAMD8, GET4, ADRB3, APEX1, ABCG2, CPNE2, ATP2C1, FBXO27, ATG10, DSCC1, LIMS1, AOC3, GUCY2C, DCLRE1C, MED6, ARMH4, LAD1, ADGRE1, COA3, CENPU, ARPC4, C1QL1, IRF1,
HDLBP, IFT57, LHX2, KYAT3, IL37, METTL3, HACE1, S1PR3, LIMK2, CLP1, ABRAXAS2, LAT2, APH1A, FBXO9, CEP250, LRP8, CAPN1, GPN1, GULP1, CTNS, CCT5, EPN2, ATP1B3, CREB3, MED9,
CD36, ASTE1, ASMTL, INMT, FBH1, HIF1A, ATF7IP, BRWD1, EDA, HMGN4, METTL2A, CD109, HSPA1B, C6orf120, GREB1L, DNAJB14, ACADVL, EMC8, CCRL2, FRAT2, GRHL1, APRT, CXCL11, CDH5, JAM2,
CSGALNACT2, FNBP1, COL3A1, GMPPA, DDX27, GAA, WASHC3, BCHE, ASF1A, EIF4A1, LGALS13, CCNB1IP1, FARP2, HSPBAP1, FNDC3B, EVI5L, FCGRT, GRPEL2, CALHM4, JMJD1C, ARSB, EXOSC2, MAGED2, DHCR24, MIS18BP1,
LIMS2, ADHFE1, KDM3A, CNPY4, DROSHA, CFAP298, IMPA1, ARL1, HNRNPC, FECH, CDC37, HAPLN1, CALM1, CDCA7, CMKLR2, DPCD, GAL3ST4, INTS11, DIO2, AHCTF1, EPOR, HNRNPDL, DPYSL2, MC5R, CFDP1,
GBGT1, ATG4B, GOLPH3, DIDO1, BCL2L13, ENAH, CDC42EP2, CTDP1, BMP4, ACOX1, MANSC1, B4GALT7, ECHDC2, HBA1, FBL, KLF7, FMOD, AIMP2, CLNS1A, ANKRD17, GCK, EPHX1, APOL6, ASB3, CDK2,
ANKHD1, APOL4, GXYLT1, CSE1L, CYP27A1, BABAM1, ARID3A, CAMSAP1, COX4I1, GLP1R, B3GNT3, CD68, APOBR, DYNC1LI2, EXOC2, GPATCH2, ATRAID, IRAK1, EFHD1, ATIC, ODAPH, CUL5, FAM162A, ECD, CRISP3,
GPCPD1, HAUS1, ITGB3BP, HSP90AB1, CBX5, GIMAP6, CYP1A1, GTF2H4, CCZ1B, MEX3D, GATA2, CGB8, ANXA4, EIF5A, CLU, BMP1, ATP1A2, MAF, ARHGAP4, ANGPTL4, ANKRD26, CNTLN, FYB1, KRT19, EPRS1,
H2AC12, ATP5F1C, ALAD, CLMN, HMGB2, ASPN, DYNC2H1, DHPS, FRZB, GOLGA4, ATOSB, ACSL3, H4C4, LEFTY2, ATG7, FBXW5, HOOK3, FLVCR2, AMD1, CXXC5, DUSP18, EIF3L, CDC14B, FER1L4, CD63,
ADRA1D, BAGE3, EIF3K, MIA, KIF13A, HTR1D, COQ7, CEP97, AGA, GRPEL1, GALNT11, ARF4, EML2, KLF5, ABCB9, GPSM3, EPHB3, CPPED1, GOLPH3L, ECHS1, EPN3, IGFBP2, FHL3, ARHGAP35, H4C2,
ALG2, BAIAP2L1, CDK7, GAK, GPR157, GMPR, AKT2, FOXJ2, ADSS1, HEMGN, CPD, ABI3, EME1, FRMD5, IFT74, BTD, GH1, EFEMP2, ACP5, GAN, CKAP4, GPR31, GPS1, ASPG, MFSD2B,
CRYZ, GLTP, MINDY3, HTATSF1, DNPEP, EVI2B, H4C3, CCL11, ERRFI1, MED15, ING3, CMTM7, CHTF8, MACROH2A1, DUSP12, ESR1, ING5, CLEC7A, LRPAP1, ENOSF1, DNAJA3, CRACR2B, ATAD1, CES1, KLF12,
CFD, EPS15, AGAP1, CALD1, C1QL3, ADGRG6, ZNG1E, LUC7L2, COPS3, ISM2, CIAO2B, CRYBG1, GTF3C1, DIO3, FEM1B, MDH1, DDX56, ESRP2, EPHX3, AASDHPPT, SACK1H, ATP5MF, EDC4, BBS1, EMCN,
HS3ST3B1, CD274, DAXX, BBS12, BCAM, FCSK, APOL2, AFF1, ARHGEF6, COL23A1, KRI1, CHFR, FLYWCH1, BLVRA, ARHGAP45, AGGF1, ATP6V0E1, DHX38, CEBPD, GPRC5C, CXCL9, HGS, KDM7A, ACSL4, AGFG1,
KLHL8, KCNMB2, COQ10B, ERLEC1, FAM174B, CLEC4M, COX15, FRAS1, FADD, FANCD2, GPER1, COLEC12, GCGR, GDNF, DYRK2, IGBP1, CMTM3, RUSF1, KRT8, TRMO, GRAMD2B, CDKAL1, CAND2, FBXO3, ABI2,
FYN, CCNB1, CHMP5, CCAR1, BTF3, ACOT9, CYRIB, HPS1, ANKS6, H4C11, ERVFRD-1, B4GALT4, CLN3, HEY1, C9orf78, DOCK11, CHAT, FBN2, ATG2B, ADCY4, EPS8, HOXB2, C14orf93, FTL, L2HGDH,
FBXO5, HIGD1B, GAPDH, IL12RB1, GIGYF2, GORAB, CTAG2, DHRS12, CXCR3, EIF4E, LPAR3, DDX31, FCGR2C, COL18A1, AP1M2, CYP4F12, ABCB8, GALK2, ATAD2, KCNK5, ATPAF1, MEST, CLASP2, CAMTA2, PUDP,
DLAT, KLHL22, CHPT1, FNTA, FKBP1A, DDB2, MRTFA, ALPK1, IPO4, ISYNA1, CLCN2, DIRAS3, ALDH3B2, WASHC4, CLPTM1, CD14, CCPG1, CCAR2, MAGT1, KMT2A, LIG1, FGFR1, DCXR, BPTF, FLRT3,
AKT3, CYREN, MCMBP, ATRIP, CHST3, CDKN1C, LTN1, ADA, EOGT, MAP2K7, DDHD2, ACSS1, KCND1, AMELX, ACYP1, FCGR3B, CNOT2, HRH4, IDH3G, AZI2, CSRP2, AHRR, ABHD2, ARL8B, AGPAT3,
DENND5A, ACTL6A, CNNM2, FPGT, KCNIP2, KCNN4, CENPT, CDK16, CNOT4, EEF1A1, DDX19A, IL17RA, APPL1, CNNM4, EXO1, KDSR, HAND2, IARS2, FTSJ3, FLNB, BEND5, CREB1, KHNYN, FLOT1, KCNH1,
LTV1, DLL4, FXYD5, ERVW-1, COQ9, GTSE1, ARHGEF1, CDK5RAP3, C1QTNF6, KHDC3L, CASKIN2, MAN2B1, FAM171B, KCTD2, ARHGAP6, ACOXL, CALM3, FAU, MED10, ADGRE5, LGMN, CAPG, FCN3, ATG5, AOAH,
LRRC32, COL15A1, CSF1R, CLSPN, MBOAT2, BRAT1, LOXL4, KLF10, GFER, HLA-G, KDELR1, ITGB6, ALKBH7, METTL13, HSPA4, HS3ST5, CYP4V2, ELP5, KIF1B, DPP9, HEBP2, CLINT1, FOXO1, CRBN, CD46,
DIP2C, IKBKG, LATS1, MKRN1, COX4I2, COL5A3, ATF5, EXOSC10, ITLN1, GLUD1, HEMK1, LRIG1, HNRNPAB, ENO2, ETAA1, MID1, INO80E, CEP20, HDDC2, EWSR1, ESM1, BAZ1A, INTS5, COL6A1, ERMAP,
DEPDC1B, ERCC3, GGTLC2, KCTD12, ACOT4, DGCR2, LYPLAL1, ADH4, DDX28, DCP2, HECA, CFL2, FARSB, RMP64, ADAMTS9, CARHSP1, IMP3, FOXRED2, ADGRG1, H2AX, CNBP, FLT4, DACT1, EHHADH, CENPF,
CD248, HPSE, IPO9, CLPP, FSD1, CEND1, FAH, DLX1, CNOT1, DBF4, LAS1L, MCM6, CD209, LEPROTL1, HMOX2, GCSH, GRAMD4, ENDOU, ADGRG7, CHEK1, GBA1, CRNKL1, MAPK14, GSTO1, CBR1,
CDC42EP1, EIF4EBP2, HBS1L, JUP, CXCR1, LAP3, GPANK1, ALAS2, ADAM12, ERGIC2, E2F5, ZNG1A, FOXF1, MCM5, LAMTOR3, GALC, CBR4, CASP4, HBG2, LTK, EEF1D, BMPR1A, DCAF13, ATAD5, EHD2,
CORO6, GARS1, FPR3, KIAA0319L, LIF, HLCS, MASP1, ARL4A, EPX, KIFAP3, EEF1E1, GINS2, LYPD5, LAMB4, MFAP3, MED4, CENPO, ATP4A, ACE, DCLRE1B, ESRP1, FRS2, BRD7, HPS3, HPGD,
EIF2AK1, LEPR, HGF, ALKBH4, MED12L, H3-4, DNMT3L, CALCRL, FOXRED1, DDAH2, CCND1, BSPRY, KISS1, KLHDC3, HERC5, CCN2, BACH1, GPATCH1, CTTN, GNB4, HERC1, GSR, ARPP19, MAGED1, CEP72,
KANSL3, FOLR2, ETS2, MBD5, EIF4ENIF1, MEF2A, C8orf44, APRG1, COL5A1, C6orf89, HSPA12B, F5, LMBRD1, GM2A, GTF2IRD1, BMP7, ELP2, ICE2, LHX4, DLX4, ACKR3, DLK1, COMT, CCDC91, CCNE1,
HIGD1A, ABCC13, AMOT, EPS8L2, GLT8D1, CDC34, FKBP4, EMB, ARPC2, ANKRD49, FN1, AFDN, DUSP5, C1QTNF3, EYA3, CEP290, LRRN2, KLHL25, IFT25, KCNJ6, CDK11A, ACBD4, BLOC1S6, HNRNPLL, CREM,
IFI6, GAPVD1, CDK15, CLDN7, MCM10, CERT1, FGF2, ANTXR2, DCTN5, CSH2, FSAF1, FAM76B, MFAP4, GLMN, LRPPRC, TSLIG2, CSRNP3, EIF3D, CHMP4A, IFNA2, GCNT2, MAPK7, MAFB, ELF1, IGDCC3,
IL33R, COA1, CALM2, FRMD3, ANAPC11, LARP6, AHSP, GRB2, EYA1, SLC49A4, EDC3, AGTR2, FARP1, BCL9, ACVR1B, FAM120A, EBAG9, FREM2, KIF5B, DDX54, ATG9A, CNOT10, DDR1, CASP8AP2, DPP4,
CYLD, COL2A1, MBLAC2, MATN4, AMELY, CDK13, HNRNPF, CCDC107, EIF2A, FZD5, KCNQ5, GGT1, GJB3, CHD3, GP1BB, ARID1A, APOL1, CALHM5, BRAF, CRTAP, CBX3, EIF2AK2, ANXA5, SACK1D, ENG,
BCL7A, HERPUD2, FAM3B, EXPH5, FNDC3A, ELOVL6, HOXB8, MAP4K1, IMMT, AKAP9, GTF2F2, KAT8, C14orf180, FGD5, CMA1, CA5A, AKAP11, GDPD3, KNOP1, CCN1, AHR, POLR1G, KLHL42, GUCY1A1, ARFGAP3,
MED29, MAGEA11, CMKLR1, DACH2, ARHGEF10L, APH1B, MAU2, ITPKC, KANSL1, CYP4F2, H2AC11, AGTR1, ECI2, ACTR3C, GMPR2, AP2M1, EXOC3L2, LCMT1, EDARADD, FBXL3, FAM50A, DHX30, MED1, EDEM2, LMBR1,
HK2, GTF2H5, ARMCX2, ANXA8, AIF1L, HNRNPM, BIRC7, FLI1, MACIR, SLC60A2, FZD6, AADACL3, GSKIP, COL6A3, BNIPL, COL5A2, D2HGDH, DNAH7, MAP1B, GLIPR1, MAP4, BLOC1S4, MAPKAPK5, CYB561A3, ABHD13,
MAT2B, ARHGEF17, B3GALT1, AMZ2, CNTN2, CTSA, CSTF2, CASP5, FUBP3, EIF2S1, HNRNPR, HMGA1, HTR1B, HSD17B7, HIF3A, GFM1, HOXB6, EFNB1, GMEB1, H4C9, FAM110A, ERO1A, LIN7C, GAR1, LIFR,
FIBIN, FAM220A, CUX2, CD44, CAPN15, AP3S1, ELN, CCKBR, CSN2, MBNL3, CHCHD1, CA4, MARCKSL1, H1-1, CDK4, ATP5MJ, FGG, TMT1A, ABCA9, AHNAK, ADCK1, KAT6A, EPS8L1, CDCP1, ITGA5,
ID1, FAHD1, KLHL27, CTDSPL2, INSR, QTMAN, GMPPB, ISY1, EPHA1, IMPDH2, LPL, AKTIP, H4C5, HNRNPU, CUL4B, ACAD8, GPRC5B, COTL1, C1D, AVEN, AP1S1, ARL5B, MEN1, CSGALNACT1, CFL1,
FEZF2, FCRLB, ATP13A3, KLC3, MANEA, BATF2, ALDH7A1, GGA1, CAMKK2, MED23, CERS2, IMP4, AARS1, AGPAT5, INPP5B, LSS, MEG3, COL7A1, ENPEP, CDYL, CEACAM19, LNX1, DGKE, CRYBA2, EDNRA,
CDC14A, LAMA5, ITGB8, FARS2, EIF3J, COL6A2, CHMP6, KIFC3, BCL6B, CDS1, CYSLTR2, EIF4G3, KLF4, CHST1, A2M, MIDN, ABHD8, GIGYF1, DCTN4, ALPG, CREG1, HSD3B1, IDH3B, ARPC5L, IDH1,
AFTPH, ALS2CL, ABCF3, KIF22, INPP5F, CCR7, DQX1, CEPT1, LSM5, FABP5, CLXN, HBG1, COPS7A, ENPP1, IK, DNAJA2, MEOX2, CARD19, DARS1, MAPKAP1, CCL13, ADRB2, CLC, DHX9, INIP,
CD84, LSR, COPE, CDC73, DNAJC11, LSM3, CFAP263, ARL6IP5, CFAP410, ATP6V0A2, CHRNA9, BID, GLYR1, ARF6, SHTN1, LVRN, APLP2, ENKD1, HSP90AA1, ALG6, INTS6, GPR34, ABLIM1, DOCK1, IL10RA,
HDHD5, ATG4D, IGFBP6, GCDH, DYNLT3, DAPK1, HAUS4, EEF2K, AGFG2, MAP2K6, GOLGA3, MCOLN1, ATP1A1, EPC2, KRT23, GHRL, DUS3L, MAN1B1
